GO term: synaptic vesicle transport
Species: Sus scrofa
Database: Gene Ontology annotations
Description: The directed movement of synaptic vesicles.
Identifier: GO:0048489
Parent terms: is a transport; is a cellular process; is a establishment of vesicle localization; is a synaptic vesicle localization
Child terms with annotated genes: synaptic vesicle budding (7); synaptic vesicle cytoskeletal transport (11)
Aspect: biological process
Evidence codes: IBA biological aspect of ancestor; IEA electronic annotation

Genes annotated directly (3):
- RAB3A (RAB3A, member RAS oncogene family): involved in, IEA
- SNAPIN (SNAP associated protein): involved in, IBA; IEA
- SPG11 (SPG11 vesicle trafficking associated, spatacsin): involved in, IBA; IEA

Genes annotated directly: involved in, IBA (10):
- A0A287B0H3
- HTT (huntingtin)
- KIF5B (kinesin family member 5B)
- KIF5C (kinesin family member 5C)
- KIFC2 (kinesin family member C2)
- LIN7A (lin-7 homolog A, crumbs cell polarity complex component)
- LIN7B (lin-7 homolog B, crumbs cell polarity complex component)
- PDZD11 (PDZ domain containing 11)
- SNCA (synuclein alpha)
- TMEM230 (transmembrane protein 230)

Further genes annotated to more specific terms (16):
- AP3B1 (adaptor related protein complex 3 subunit beta 1)
- AP3D1 (adaptor related protein complex 3 subunit delta 1)
- AP3S2 (adaptor related protein complex 3 subunit sigma 2)
- BLOC1S1 (biogenesis of lysosomal organelles complex 1 subunit 1)
- BLOC1S2 (biogenesis of lysosomal organelles complex 1 subunit 2)
- BLOC1S3 (biogenesis of lysosomal organelles complex 1 subunit 3)
- BLOC1S4 (biogenesis of lysosomal organelles complex 1 subunit 4)
- BLOC1S5 (biogenesis of lysosomal organelles complex 1 subunit 5)
- BTBD8 (BTB domain containing 8)
- DNM1 (dynamin 1)
- DNM2 (dynamin 2)
- DNM3 (dynamin 3)
- DTNBP1 (dystrobrevin binding protein 1)
- MX1 (MX dynamin like GTPase 1)
- MX2 (MX dynamin like GTPase 2)
- TRIM46 (tripartite motif containing 46)
